# detection of molecule of bacterial origin

Organism: Rattus norvegicus
Source: Gene Ontology annotations
Aspect: biological process
Evidence codes: IEA electronic annotation; ISO sequence orthology

The series of events in which a stimulus from a molecule of bacterial origin is received and converted into a molecular signal.

Genes annotated directly (2):
- Tlr9 (toll-like receptor 9): involved in, IEA; ISO
- Lbp (lipopolysaccharide binding protein): involved in, ISO

Further genes annotated to more specific terms (11):
Casp4, Ly96, Nod2, Nr4a1, Scarb1, Ssc5d, Tlr1, Tlr2, Tlr4, Tlr6, Trem2

Identifier: GO:0032490
Synonyms: detection of bacteria associated molecule; detection of bacterial associated molecule; detection of bacterium associated molecule
Parent terms: is a response to molecule of bacterial origin; is a detection of chemical stimulus; is a detection of external biotic stimulus
Child terms with annotated genes: detection of lipopolysaccharide (6); detection of peptidoglycan (2); detection of bacterial lipoprotein (4); detection of lipoteichoic acid (1)
